Transcription factor: ZNF727 (zinc finger protein 727)
Species: Homo sapiens
Database: ChEA3 tissue library, colon
Content: genes co-expressed with the factor in samples of this tissue

Co-expressed genes (300):
RP11-73B2.6, SYNJ2BP-COX16, PPP1R2, ANG, SRP54-AS1, BPHL, CCDC196, ZBTB45P1, HTR3E, GPN1, C14orf93, RP11-849H4.2, UBE2Q2P16, TMEM98, GANC, LINC02881, MTLN, ARMH4, UPP2, INHCAP, SLC44A3-AS1, RP11-111F5.5, ABHD14B, NPHP3-ACAD11, FLVCR2,
RP11-255H23.2, NBDY, CPT2, C1orf210, SUGT1, PRPF18, TMED6, RP11-385J1.3, USP30, CHMP6, HOXA3, ZNF606, L3HYPDH, RPH3AL, RNF14, PLPBP, RP11-77K12.1, ZBTB45, RP11-497H16.7, DCAF6, TRGV5, GAL3ST2, ARMCX4, AC241585.1, B3GNT8,
DEPTOR, THTPA, CHMP4A, ABHD11, BBS1, DIP2C-AS1, ATP23, TMSB4XP4, MBLAC1, RP11-80H5.5, GPR160, CUX1, UBE2L5, RP4-613B23.5, RP11-26J3.4, RPL23AP53, ZNF747, NBR2, ORC3, C9orf152, ZNF232, FSAF1, TMEM72, PHGR1, LGALS3,
ETFRF1, GALT, SLC38A6, ATOH1, PRR15L, CAAP1, NDUFA7, RNF5, OXNAD1, ZNF226, RP11-371E8.4, FOLR2, COMMD7, ATAT1, PRSS3, NUDT16L2P, VSTM2A, STARD5, MTERF1, NDUFC2-KCTD14, LMNTD2, SMIM26, MRPL46, ADIRF, TRBV27,
GU182353.1, CAPN13, PCTP, RP11-20I23.3, CCDC159, PRAC2, PIGL, DSCAML1, CCL15-CCL14, SPIB, PPDPF, SLC51B, ZCCHC10, CCDC92B, NUDT7, ERCC8, ANKMY1, MRPL34, PIAS1, NXPE4, RP11-561C5.4, GOLGA7, DCAKD, LRRC24, MT1X,
ZNF577, IQSEC2, DR1, ZNRF2, PIN1, SFXN5, ACYP2, REEP4, ABCC11, RSBN1L, PLPP6, SUCLG1, FADS2B, CXCL14, BRME1, AUP1, H2BC7, COX6C, ISCA1, PIN4, COG1, SPAAR, ATP5PF, ATF1, RP11-244H3.4,
POLR2I, GSS, RNASE1, BMS1P1, FXYD1, BOLA3, UMAD1, FRG1HP, MARCHF3, CHCHD5, RBKS, RP5-874C20.8, ZNF507, NMNAT3, TCN2, DHRS4, RP11-145E5.5, CH507-9B2.1, C14orf119, BRINP3, SLC35A4, TMEM134, C20orf96, WASHC2FP, F8A3,
STAM2, GATB, PIK3R2, PEX16, PDSS2, CDPF1, TMEM69, MRPL43, BORCS8-MEF2B, CDC14A, FARS2, SPA17, LXN, COPE, SMIM19, NDUFA3, OTUD7A, GPR34, TMEM143, TRGV3, SMIM15, ZNF71, TMED5, DNAJC15, ZNF706,
CAMTA1, C19orf53, PDXDC2P, NOL7, SQOR, ZNF767P, NDUFA12, ATP5MF, GRHL2, TMEM230, TMEM171, CST3, NVL, ZNF691, AP3S2, MFSD8, AC104532.2, CRYBA2, RDH5, ANO7L1, AAMDC, TSLIG1, MIX23P1, OLFML3, ABHD8,
BLOC1S4, ZNF718, MKRN2OS, RNPC3, C19orf67, GLYCTK, SLC25A51, EMC4, TTC23, RP1-169K13.3, PPP1R36, FPGT, CARINH, RP11-834C11.7, TEN1, AC011513.3, UBE2L3, PEX14, ZNF576, TPP1, OST4, MAP1LC3A, GTF2E1, DAO, TSLP,
CNTN4, SLC29A3, MT1M, TRIP4, MT1A, OGDH, INTS4, RNF146, PSMD10, RP13-726E6.2, GARIN5A, MT1DP, ZFP64, ZNF512, TRMT2B, LAMTOR1, MANSC1, SNURF, CHAT, TBC1D10A, GLOD5, AC145212.1, MIF4GD, RP11-404P21.8, FLYWCH2,
ZNF586, CYTH1, ATP5MJ, TP53I13, PFN1, OTUB1, RETREG3, DAD1, TTC33, IGSF22, DFFB, TMEM258, BFAR, AC245100.1, ECD, RP11-1134I14.2, PIGF, MISFA, AC092835.2, METAP1, H2BC4, ZP3, BTD, RP11-196G11.1, NDUFB10
